protein targeting to lysosome
Homo sapiens, Harmonizome dataset GO Biological Process Annotations 2025

The process of directing proteins towards the lysosome using signals contained within the protein. (Gene Ontology, GO_0006622)

Link: http://amigo.geneontology.org/amigo/term/GO:0006622
Set type: biological process
Association: gene-biological process associations from curated gene annotations
Measurement: association by literature curation

Genes (25):
AP3M1 AP4M1 ATG14 BECN1 CLU GCC2 GGA3 GNPTAB GNPTG HGS HSPA8 LAMP2 LAPTM5 M6PR NAGPA NCOA4 NEDD4 PIK3C3 PIK3R4 RAB7A SCARB2 SNX16 SORL1 VPS4A ZFYVE16
